# Müller cells

Organism: Homo sapiens
Source: PanglaoDB
Organ: Eye
Germ layer: Ectoderm

Canonical markers (42):
GNAI2, COL3A1, GLUL, COL2A1, VSX2, CA2, ZBED4, ITM2B, DBI, HES1, TLR2, SLC1A3, ATG4B, IL33, KCNJ2, CLU, COL4A2, RLBP1, AQP4, GSTM5, ANXA4, APOE, COL11A1, SOX2, SPC25,
SFTPA1, COL9A1, CD44, SLC38A3, SLC6A1, COL5A1, KIT, GPR37, CRB1, COL6A1, S100A16, PRDX6, COL1A1, SLC38A5, DKK3, KCNJ10, RDH10

Other markers (9):
- CNR2 (cannabinoid receptor 2)
- CROT (carnitine O-octanoyltransferase)
- CRYM (crystallin mu)
- DAPL1 (death associated protein like 1)
- IL6 (interleukin 6)
- SIX3OS1
- SLITRK2 (SLIT and NTRK like family member 2)
- SYNPR (synaptoporin)
- VEGFA (vascular endothelial growth factor A)
